Organism: Homo sapiens
Source: Enrichr library Reactome 2022
Set type: genes taking part in a curated pathway
Resource: https://reactome.org/download-data

Genes (21):
FGF17, FGF6, HRAS, FGF9, FGF19, PTPN11, FGF20, KLB, FGF8, FGF4, FGF18, FGF13, FGFR4, FRS2, FGF1, NRAS, GRB2, FRS3, SOS1, FGF23, FGF16

Set: FRS-mediated FGFR4 Signaling R-HSA-5654712
